# RMGR

Organism: Caenorhabditis elegans
Source: WormBase anatomy annotations

Ring interneuron

Genes expressed here (21):
- goa-1 (Guanine nucleotide-binding protein G(o) subunit alpha): WBPaper00002141
- unc-7 (Innexin;Innexin unc-7): WBPaper00034741
- ncs-1 (Neuronal calcium sensor 1): WBPaper00004666; WBPaper00050713
- sax-7 (Fibronectin type-III domain-containing protein;Neuroglian)
- flp-8 (FMRF-Like Peptide): uncertain, WBPaper00024197
- dkf-2 (Serine/threonine-protein kinase dkf-2): WBPaper00035080
- pdf-1 (Pigment dispersing factor homolog pdf-1): WBPaper00041718; WBPaper00060815
- sax-3 (Protein sax-3): WBPaper00002997; WBPaper00060815
- npr-1 (Neuropeptide receptor npr-1): WBPaper00005512; WBPaper00033058; WBPaper00050713
- dop-5 (G-protein coupled receptors family 1 profile domain-containing protein): WBPaper00050525
- flp-1 (SQPNFLRF-amide): WBPaper00024197
- avr-15 (Ig-like domain-containing protein;Neurotransmitter-gated ion-channel transmembrane domain-containing protein): WBPaper00002920
- lin-41 (Protein lin-41): WBPaper00061922
- unc-86 (Transcription factor unc-86): WBPaper00001357; WBPaper00060123; WBPaper00060815
- malt-1 (Mucosa-associated lymphoid tissue lymphoma translocation protein 1): WBPaper00059609
- srab-12 (Serpentine Receptor, class AB (class A-like)): WBPaper00024667
- flp-5 (GAKFIRF-amide): WBPaper00003889; WBPaper00024197; WBPaper00050713
- glr-4 (GLutamate Receptor family (AMPA)): WBPaper00004567; WBPaper00060815
- flp-21 (GLGPRPLRF-amide): WBPaper00033058; WBPaper00050713
- cam-1 (Tyrosine-protein kinase receptor cam-1): WBPaper00003851
- glr-5 (GLutamate Receptor family (AMPA)): WBPaper00004567

Genes expressed here: WBPaper00050664 (4):
- ilcr-1 (Interleukin cytokine receptor-related protein 1)
- ilcr-2 (Interleukin cytokine receptor-related protein 2)
- nfki-1 (ANK repeat-containing protein nipk-1)
- pik-1 (Pelle-like serine/threonine-protein kinase pik-1)

Genes expressed here: WBPaper00060123 (17):
ceh-89, ceh-41, ceh-48, ceh-74, ceh-20, zag-1, ceh-82, ceh-13, ceh-88, ceh-44, ceh-30, ceh-38, unc-62, ceh-100, ceh-58, ceh-21, ceh-39

Identifier: WBbt:0005013
Parent terms: is a head neuron; is a RMG
